# internal genitalia morphogenesis

Organism: Drosophila melanogaster
Source: Gene Ontology annotations
Aspect: biological process
Evidence codes: IGI genetic interaction

The process in which the anatomical structures of the internal genitalia are generated and organized. The internal genitalia are the internal sex organs such as the uterine tube, the uterus and the vagina in female mammals, and the testis, seminal vesicle, ejaculatory duct and prostate in male mammals.

Genes annotated directly (2):
- otk2 (off-track2): involved in, IGI with otk PMID:25010066
- otk (off-track): involved in, IGI with otk2 PMID:25010066

Identifier: GO:0035260
Parent terms: is a genitalia morphogenesis
